Organism: Mus musculus
Source: Alliance of Genome Resources disease annotations
Evidence codes: IEA electronic annotation

Associated genes (1):
- Nup107 (nucleoporin 107): implicated via orthology, IEA based on NUP107 (Hsa)

Disease: Galloway-Mowat syndrome 7
A Galloway-Mowat syndrome that has material basis in homozygous or compound heterozygous mutation in the NUP107 gene on chromosome 12q15.
Identifier: DOID:0061290
Synonyms: GAMOS7
Parent terms: is a autosomal recessive disease; is a Galloway-Mowat syndrome
